Regulus regulus: curated Gene Ontology annotations
Source: UniProt-GOA
Evidence codes: ISS sequence or structural similarity

absorption of visible light (biological process, GO:0016038)
- SWS2 (G-protein coupled receptors family 1 profile domain-containing protein): involved in, ISS
